Organism: Rattus norvegicus
Source: Gene Ontology annotations
Aspect: molecular function
Evidence codes: IDA direct assay; IEA electronic annotation; ISO sequence orthology; ISS sequence or structural similarity; NAS non-traceable author statement; TAS traceable author statement

Genes annotated directly (10):
- Cst3 (cystatin C): enables, IDA PMID:8761177; IEA; ISO
- Simc1 (SUMO-interacting motifs containing 1): enables, ISS; ISO
- Wap (whey acidic protein): enables, NAS PMID:6955785; IEA
- Cst7 (cystatin F): enables, IEA; ISO
- Mug1 (murinoglobulin 1): enables, TAS PMID:2831216
- Park7 (Parkinsonism associated deglycase): enables, ISS (part of negative regulation of protein K48-linked deubiquitination); ISO
- Renbp (renin binding protein): enables, ISS; ISO
- Serpinb10 (serpin family B member 10): enables, IDA PMID:11986314
- Timp1: enables, IEA; ISO
- Smr3b (submaxillary gland androgen regulated protein 3B): enables, IDA PMID:12835417

Genes annotated directly: enables, IEA (31):
Wfdc1, AABR07030143.1, Umodl1, Wfdc15a, Cst6, Wfikkn1, Cst13, Eppin, Wfdc12, Wfikkn2, Cst5, Cst11, Wfdc6b, Cstl1, Spink5, LOC134486330, Slpi, Wfdc2, Wfdc10a, Wfdc3, Wfdc15b, Cyssl1, Wfdc16, Cyss, Wfdc6a,
Wfdc5, Wfdc8, Cst8, Wfdc18, Tfpi, Wfdc21

Genes annotated directly: enables, ISO (5):
App Oprpn Serpinb1a Spink1 Timp2

Further genes annotated to more specific terms (172):
Timp4, Crim1, Serpinb3, Serpina11, Serpina16, Spink1l, Spink9, Wfdc9, C4a, Snca, Smoc1, Serpinb5, Igfbpl1, Spink14, Serpine2, Serpini1, Serpinb9d, Fstl5, Stfa3l1, Crb2, Cst12, Slco6c1, Stfa2, A2m, Hrg,
Serpinb6b, Serpina7, Mug2, Col7a1, Itih3, Serpina3c, Kng1, Itih1, Col6a3, Gapdh, Cstdc2, Mansc4, Pcsk1n, Ltf, Fetub, Usp14, Spint3, Kazald1, Naip5, Serpinb2, Serpinf1, Itih2, Itih6, Cstdc4, Tmeff2,
Ahsg, Slco6d1, Serpinb7, Serpina1f, LOC120095659, Col28a1, Csta3, Serpina3n, Serpina3l, Gpc3, Stfa2l1, Spock3, Igfbp7, Serpinc1, LOC108352824, Vcsa2, Spock1, C5, Cstdc1, Spock2, Ngf, Anxa2, Serpinb6a, ENSRNOG00000067520, Spink10,
Smoc2, C3, Serpina1, Serpinb1b, Cd109, A2ml1, Birc6, Cstb, Kng2, Timp3, Thbs1, AABR07034632.1, Prnp, Stfa3, Andpro, Serpinb6el1, Cst9l, LOC102547035, Mug5, Serpine3, Serpinb3a, Serpina5, Serpind1, Ambp, Serpina1fl2,
Serpina9, P22k15, Spink6, LOC120102889, Serpina3j, Furin, Spint4, Papln, Pzp2, Ngp, Kng2l1, Uchl5, Serpina4, Hrgl1, C4b, Serpinb12, Serpinf2, Spink8, Mims1, Slco5a1, Agt, Serpina3m, Naip6, Serpinb13, Mup4l3,
Serpinb8, Capn2, ENSRNOG00000063574, Stfa2l2, Stfa2l3, Pttg1, Serpina3a, Spink7, Serpinb11, Cast, Serpina10, Serpinb9, Bst2, Spink2, Reck, Serpinh1, Fstl4, RGD1559536, Spint1, Aplp2, Bin1, Spint2, Serping1, C5l1, Csta,
Arrb1, Slco6b1, Serpini2, Psmf1, Lxn, Spint5p, Mup5, Serpina6, Serpine1, Nol3, Xiap, Itih5, Serpinb9b, Serpinb6e, Serpina12, Tfpi2, Mug6, Rarres1, Pcsk5, Spink4, Sorl1, Csn2

GO term: peptidase inhibitor activity
Binds to and stops, prevents or reduces the activity of a peptidase, any enzyme that catalyzes the hydrolysis peptide bonds.
Identifier: GO:0030414
Parent terms: is a enzyme inhibitor activity; is a peptidase regulator activity
Child terms with annotated genes: endopeptidase inhibitor activity (209); peptidyl-dipeptidase inhibitor activity (1)
